Phenotype: abnormal cell separation after cytokinesis resulting in septated cell
Species: Schizosaccharomyces pombe
Database: PomBase single-locus phenotype annotations
Description: A cellular process phenotype observed in the vegetative growth phase of the life cycle in which cell separation after cytokinesis is abnormal, and results in the formation of a septated cell. Nuclear division, contractile ring formation and constriction, and septum assembly are apparently normal, but the septum does not degrade. Additional rounds of nuclear division and cytokinesis may take place, resulting in the formation of a multiseptate cell.
Identifier: FYPO:0001972
Synonyms: abnormal cell separation after cytokinesis resulting in septated cell during vegetative growth; abnormal mitotic cytokinetic cell separation resulting in septated cell; abnormal septum digestion after cytokinesis resulting in septated cell
Parent terms: is a abnormal cell separation after cytokinesis

Genes whose perturbation gives this phenotype (28):
- bir1 (survivin Bir1): bir1+ (wild_type, Overexpression, microscopy) PMID:10571085
- sst4 (ESCRT 0 complex subunit sst4): sst4delta (deletion, microscopy) PMID:25356547
- vps36 (ESCRT-II subunit protein VPS36): vps36delta (deletion, microscopy) PMID:25356547
- vps32 (ESCRT-III subunit protein Vps32): vps32delta (deletion, microscopy) PMID:25356547
- did4 (ESCRT-III subunit protein DID4): did4delta (deletion, microscopy) PMID:25356547
- nda3 (beta-1 tubulin): nda3-KM311 (amino_acid_mutation, Not assayed or wild type, microscopy) PMID:6094012
- ark1 (aurora kinase): ark1-T8 (unknown, Not assayed or wild type, microscopy) PMID:25356547; ark1-T11 (unknown, Not assayed or wild type, microscopy) PMID:25356547
- pkd2 (plasma membrane TRP-like calcium ion channel Pkd2): pkd2+ (wild_type, Knockdown, microscopy) PMID:31116668
- hub1 (ubiquitin-like protein modifier Hub1): hub1-4 (nucleotide_mutation, Not assayed or wild type, microscopy) PMID:15620657
- sst6 (ESCRT I complex subunit Vps23): sst6delta (deletion, microscopy) PMID:25356547
- nak1 (PAK-like kinase Nak1): orb3-167 (nucleotide_mutation, Not assayed or wild type, microscopy) PMID:15731009
- sec8 (exocyst complex subunit Exo4): sec8-1 (partial_amino_acid_deletion, Not assayed or wild type, cell growth assay) PMID:24947517
- sep1 (DNA-binding forkhead transcription factor Sep1): sep1delta (deletion, microscopy) PMID:10491317
- spl1 (tRNA-Pro): spl1-1 (nucleotide_mutation, Not assayed or wild type, microscopy) PMID:19636559
- ser1 (phosphoserine aminotransferase): ser1delta (deletion, microscopy) PMID:25552606
- cdc7 (serine/threonine protein kinase SIN pathway Cdc7): cdc7+ (wild_type, Overexpression, microscopy) PMID:8039497
- vps4 (AAA family ATPase Vps4): vps4delta (deletion, microscopy) PMID:25356547
- pmr1 (P-type calcium transport ATPase Pmr1): cps5-138 (partial_amino_acid_deletion, Not assayed or wild type, Flow cytometry data) PMID:15470240
- sid1 (PAK-like GC kinase Sid1): sid1-L2 (amino_acid_mutation, Not assayed or wild type, microscopy) PMID:38989013
- cfr1 (CHS5-like protein Cfr1): cfr1delta (deletion, microscopy) PMID:27974503
- plo1 (Polo kinase Plo1): plo1-ts35 (unknown, Not assayed or wild type, microscopy) PMID:25356547
- vps20 (ESCRT-III subunit protein VPS20): vps20delta (deletion, microscopy) PMID:25356547
- mac1 (protein Mac1): mac1delta (deletion, microscopy) PMID:12206652
- clp1 (Cdc14 family protein phosphatase Clp1): clp1delta (deletion, microscopy) PMID:25356547
- vps28 (ESCRT-I subunit protein VPS28): vps28delta (deletion, microscopy) PMID:25356547
- spn3 (mitotic septin Spn3): spn3delta (deletion, microscopy) PMID:15385632; spn3delta (deletion, microscopy) PMID:16291723
- bch1 (ChAPs family protein): bch1delta (deletion, microscopy) PMID:27974503
- vps25 (ESCRT-II subunit protein VPS25): vps25delta (deletion, microscopy) PMID:25356547
